Structure: ventral metathoracic disc primordium
Species: Drosophila melanogaster
Database: Alliance of Genome Resources curated wild-type expression
Description: Any ventral thoracic disc primordium (FBbt:00001657) that is part of some metathoracic segment (FBbt:00000019).
Identifier: FBbt:00001660
Parent terms: is a ventral thoracic disc primordium; part of embryonic metathoracic segment

Genes expressed here (1):
- Wnt5 (Wnt oncogene analog 5): (embryonic stage 11, RNA in situ) PMID:1425336
